Organism: Homo sapiens
Source: Enrichr library DepMap WG CRISPR Screens Broad CellLines 2019
Set type: genes whose CRISPR knockout reduces the fitness of a cancer cell line
Resource: https://depmap.org/

Genes (302):
ABCB10, ACD, ACOT12, ACSL3, ADAR, ADAT3, ALX3, ANKRD11, ARF6, ARHGAP11B, ARID3A, ASNS, ASPM, ATP5MC1, ATP6V0D1, ATXN7L3, B4GALT3, BOLA2, BRAP, BRAT1, BRD2, BRIP1, BTAF1, C16orf86, C2orf68,
C7orf25, CAD, CBLN1, CCDC137, CCDC144NL, CCP110, CDH2, CDK4, CENPL, CEP152, CEP68, CEPT1, CHLSN, CHTOP, CIRSR, CIT, CKS1B, COA6, COQ5, COQ7, COX11, CREBBP, CUL7, CYP27B1, DARS2,
DCPS, DDN, DDX19B, DHFR2, DHX35, DIAPH3, DIPK1A, DMRTA2, DNAJA1, DNM1, DPH1, DPH2, DPH5, DPPA2, DPPA5, DTD2, E2F1, EAPP, EED, EIF2AK4, EIF3J, ELL3, ELMO2, EXT1, EXT2,
FBXO28, FGFR1, FIS1, FLII, FOXR1, FSAF1, GATB, GATC, GEN1, GGNBP2, GOLGA6B, GOLGA6L10, GOLGA6L6, GOLGA8N, GOLGA8R, GPAT2, GPATCH1, GPHRA, GPR179, GTF2H2, GTPBP1, GTPBP2, H2AC18, H2BC10, H2BC18,
H2BC21, H2BC3, H4C12, HCRTR1, HEATR3, HERC2, HS6ST1, HSD3B7, ICMT, IGF2BP2, INTS12, IPPK, ITGAV, ITGB5, JHY, KBTBD2, KCTD10, KDSR, KIF20A, KIF20B, KRT17, KRTAP19-3, KRTAP5-9, KRTAP9-8, KRTDAP,
LCE1E, LCN10, LIG1, LIG3, LINC02875, LSM10, LST1, LYRM2, MAD2L1BP, MEN1, METTL23, MEX3A, MPHOSPH6, MPZL1, MRPL22, MRPL23, MRPL30, MRPL37, MRPL46, MRPL47, MRPL48, MRPS2, MRPS28, MT2A, MTG1,
MTMR3, MYCBP, MYO18A, NAGLU, NARS2, NCOA4, NFATC2IP, NGDN, NIPAL2, NIPBL, NME6, NPIPA5, NPIPB5, NPIPB6, NPM3, NSUN4, NUFIP1, OGDH, OGFOD1, OGFR, OR2A1, OR4N2, OR4N4, PAGR1, PALB2,
PARN, PAXIP1, PCDHA4, PCED1B, PCNX3, PDCD6IP, PDCL, PEX1, PEX6, PFDN4, PI4KB, PKD1, PLAC8, PLEKHN1, PNISR, POLG, POLQ, POLR1G, POTEC, PPME1, PRAMEF5, PSAT1, PSMD9, PTCD1, PTMA,
PTRH1, PXN, RAB10, RAB11A, RAB18, RAB4A, RAC3, RAD1, RAD50, RBFA, RBM15, RBM18, RBM34, RBM4, RFC1, RFFL, RHOA, RIC8A, RIF1, RNASEH2A, RNF103, RPIA, RPL13A, RPL22, RPL26L1,
RPL35A, RPUSD4, SCNM1, SEPHS1, SET, SGPP1, SLBP, SLC25A28, SLC35B2, SLC35G6, SLC39A10, SLC4A1AP, SLC4A5, SLMAP, SLX1A, SLX9, SMAGP, SNAP29, SNRPB2, SOCS3, SPNS1, SREBF1, SUDS3, SUPT20H, SYNCRIP,
SYT15, SZRD1, TADA1, TAF12, TAF13, TAF1A, TAF5L, TAF6L, TBC1D28, TBP, TEAD4, TEFM, TEPSIN, TFAP4, TFB1M, THUMPD1, TLCD1, TM7SF2, TMCO6, TMT1A, TRAF2, TRIP6, TRMT10C, TRMT61A, TRNP1,
TSLIG1, TWF1, TYMS, UBE2C, UMPS, UTP6, UXS1, VAC14, VCPIP1, VPS4A, VPS72, VTA1, WARS2, WBP1L, WDR76, WDR83, WHAMM, XRCC1, XYLT2, YAP1, YPEL1, YTHDF2, ZC3H13, ZNF133, ZNF506,
ZNF511, ZPBP2

Gene list: 639V
